Philadelphia Chromosome Positive Chronic Myelogenous Leukemia
Homo sapiens, Harmonizome dataset DisGeNET Gene-Disease Associations

Link: https://www.disgenet.org/browser/0/1/0/C0279543
Set type: disease
Association: gene-disease associations curated from genetic association studies
Measurement: genetic association by data aggregation from genome-wide association and other genetic association studies

Genes (27):
G6PD NUP98 ABL1 A2ML1 CALCA HRAS BCR RPS6KB1 TNF TP53 IFNA2 IL1B DLL1 MNDA JAK2 MPL YY1 EVPL ABCB6 HOXA9 CALR ABCB1 TBC1D9 SRC RALGAPB
MTTP PSMB6
